# Txndc9

Organism: Mus musculus
Source: miEAA, miRTarBase mature

microRNAs (3):
mmu-miR-592-5p mmu-miR-615-3p mmu-miR-669n
